Disease: malignant pleural mesothelioma
Species: Homo sapiens
Database: Rat Genome Database disease ontology annotations
Description: A pleural cancer that has material basis in mesothelium cells.
Identifier: DOID:7474
Synonyms: malignant mesothelioma of pleura
Parent terms: is a respiratory system cancer; is a malignant mesothelioma; is a pleural cancer
Evidence codes: HEP high-throughput expression pattern; IAGP association of genotype and phenotype; IEP expression pattern; IMP mutant phenotype

Genes annotated directly (20):
- BAP1 (BRCA1 associated deubiquitinase 1): disease progression, IEP PMID:27422796
- BIRC5 (baculoviral IAP repeat containing 5): exacerbates, HEP PMID:17253596
- BIRC7 (baculoviral IAP repeat containing 7): ameliorates, HEP PMID:17253596
- CHRNA7 (cholinergic receptor nicotinic alpha 7 subunit): ameliorates, IMP PMID:18722110
- CSF1R (colony stimulating factor 1 receptor): HEP PMID:24722292
- EMX2 (empty spiracles homeobox 2): exacerbates, IEP PMID:25023662
- EZH2 (enhancer of zeste 2 polycomb repressive complex 2 subunit): disease progression, IEP PMID:22028491
- IL7R (interleukin 7 receptor): disease progression, IEP PMID:26155428
- KDM6A (lysine demethylase 6A): IEP PMID:28197626
- MIR192 (microRNA 192): IEP PMID:26125439
- MIR193A (microRNA 193a): IEP PMID:26125439
- MIR200B (microRNA 200b): IEP PMID:26125439
- MLH1 (mutL homolog 1): disease progression, IEP PMID:23810210
- NCOA2 (nuclear receptor coactivator 2): ameliorates, IEP PMID:22011668
- NF2 (NF2, moesin-ezrin-radixin like (MERLIN) tumor suppressor): IAGP PMID:26928227 | disease progression, IAGP PMID:26493618; IEP PMID:27378628
- RAD21 (RAD21 cohesin complex component): HEP PMID:19380173
- SETD2 (SET domain containing 2, histone lysine methyltransferase): IAGP PMID:26928227 | disease progression, IEP PMID:33691361
- SLC7A5 (solute carrier family 7 member 5): IEP PMID:24912849 | disease progression, IEP PMID:22199264
- SMO (smoothened, frizzled class receptor): disease progression, IAGP PMID:33209614; IEP PMID:23379358
- XIAP (X-linked inhibitor of apoptosis): ameliorates, HEP PMID:17253596
